# QUIFLAPON

Organism: Homo sapiens
Source: Probes & Drugs

Targets (5):
- ALOX5 (arachidonate 5-lipoxygenase): biochemical pActivity 5.3
- ALOX5AP (arachidonate 5-lipoxygenase activating protein): biochemical pActivity 8.7
- CYP2C9 (cytochrome P450 family 2 subfamily C member 9): biochemical pActivity 9.3
- CYP2D6 (cytochrome P450 family 2 subfamily D member 6 (gene/pseudogene)): biochemical pActivity 7.96
- CYP3A4 (cytochrome P450 family 3 subfamily A member 4): biochemical pActivity 6.76
